GO term: cysteine desulfurase activity
Species: Caenorhabditis elegans
Database: Gene Ontology annotations
Description: Catalysis of the reaction: L-cysteine + [enzyme]-cysteine = L-alanine + [enzyme]-S-sulfanylcysteine.
Identifier: GO:0031071
Parent terms: is a sulfurtransferase activity
Aspect: molecular function
Evidence codes: IBA biological aspect of ancestor; IEA electronic annotation

Genes annotated directly (1):
- nfs-1 (cysteine desulfurase): enables, IEA; IBA
